# Premature ovarian insufficiency

Organism: Homo sapiens
Source: Human Phenotype Ontology gene annotations

Amenorrhea due to loss of ovarian function before the age of 40. Primary ovarian insuficiency (POI) is a state of female hypergonadotropic hypogonadism. It can manifest as primary amenorrhea with onset before menarche or secondary amenorrhea.

Genes with this phenotype in their diseases (69):
- RCBTB1 (RCC1 and BTB domain containing protein 1): RCBTB1-related retinopathy (OMIM:617175, 3/5)
- DAP3 (death associated protein 3): Perrault syndrome 7 (OMIM:621101, 3/3)
- NBN (nibrin): Nijmegen breakage syndrome (OMIM:251260)
- HFM1 (helicase for meiosis 1): premature ovarian failure 9 (OMIM:615724, 3/3)
- KASH5 (KASH domain containing 5): Primary Ovarian Insufficiency 22 (OMIM:620548, 2/2)
- B4GALNT1 (beta-1,4-N-acetyl-galactosaminyltransferase 1): Autosomal recessive spastic paraplegia type 26 (ORPHA:101006, very rare)
- STAG3 (STAG3 cohesin complex component): premature ovarian failure 8 (OMIM:615723, 5/5)
- MSH4 (mutS homolog 4): 46,XX gonadal dysgenesis (ORPHA:243, obligate)
- CEP290 (centrosomal protein 290): Senior-Loken syndrome (ORPHA:3156, frequent)
- ERAL1 (Era like 12S mitochondrial rRNA chaperone 1): Perrault syndrome 6 (OMIM:617565)
- TTI2 (TELO2 interacting protein 2): Severe intellectual disability-short stature-behavioral abnormalities-facial dysmorphism syndrome (ORPHA:391307, occasional)
- THOC6 (THO complex subunit 6): THOC6-related developmental delay-microcephaly-facial dysmorphism syndrome (ORPHA:363444, occasional); THOC6-related developmental delay-microcephaly-facial dysmorphism syndrome (OMIM:613680, 1/4)
- ANAPC7 (anaphase promoting complex subunit 7): Ferguson-Bonni neurodevelopmental syndrome (OMIM:619699, 1/7)
- NPHP3 (nephrocystin 3): Senior-Loken syndrome (ORPHA:3156, frequent)
- SPIDR (scaffold protein involved in DNA repair): 46,XX gonadal dysgenesis (ORPHA:243, obligate); ovarian dysgenesis 9 (OMIM:619665, 3/3)
- IFT54 (intraflagellar transport 54): Senior-Loken syndrome (ORPHA:3156, frequent)
- POLR3H (RNA polymerase III subunit H): 46,XX gonadal dysgenesis (ORPHA:243, obligate)
- NR5A1 (nuclear receptor subfamily 5 group A member 1): premature ovarian failure 7 (OMIM:612964, 4/9); 46,XX gonadal dysgenesis (ORPHA:243, obligate)
- NPHP1 (nephrocystin 1): Senior-Loken syndrome (ORPHA:3156, frequent)
- GALT (galactose-1-phosphate uridylyltransferase): classic galactosemia (OMIM:230400); Classic galactosemia (ORPHA:79239, frequent)
- AIRE (autoimmune regulator): Autoimmune polyendocrinopathy type 1 (ORPHA:3453, frequent); autoimmune polyendocrine syndrome type 1 (OMIM:240300, 17/24)
- SPATA22 (spermatogenesis associated 22): Primary Ovarian Insufficiency 25 (OMIM:621002, 2/2)
- CFAP20 (cilia and flagella associated protein 20): retinitis pigmentosa 107 (OMIM:621587, 1/3)
- PSMC3IP (PSMC3 interacting protein): 46,XX gonadal dysgenesis (ORPHA:243, obligate)
- FASLG (Fas ligand): Autoimmune lymphoproliferative syndrome (ORPHA:3261, very rare)
- AGK (acylglycerol kinase): Sengers syndrome (OMIM:212350, 1/2)
- SDCCAG8 (SHH signaling and ciliogenesis regulator SDCCAG8): Senior-Loken syndrome (ORPHA:3156, frequent)
- CEP164 (centrosomal protein 164): Senior-Loken syndrome (ORPHA:3156, frequent)
- MGA (MAX dimerization protein MGA): Premature Ovarian Failure 26 (OMIM:621065)
- LMNA (lamin A/C): familial partial lipodystrophy, Dunnigan type (OMIM:151660, 1/4); Atypical Werner syndrome (ORPHA:79474, very frequent)
- ZSWIM7 (zinc finger SWIM-type containing 7): ovarian dysgenesis 10 (OMIM:619834, 2/2); 46,XX gonadal dysgenesis (ORPHA:243, obligate)
- NOBOX (NOBOX oogenesis homeobox): premature ovarian failure 5 (OMIM:611548, 1/1)
- BMP15 (bone morphogenetic protein 15): ovarian dysgenesis 2 (OMIM:300510); 46,XX gonadal dysgenesis (ORPHA:243, obligate)
- BNC1 (basonuclin zinc finger protein 1): premature ovarian failure 16 (OMIM:618723); 46,XX gonadal dysgenesis (ORPHA:243, obligate)
- BLM (BLM RecQ like helicase): Bloom syndrome (ORPHA:125, frequent)
- WDR19 (WD repeat domain 19): Senior-Loken syndrome (ORPHA:3156, frequent)
- NPHP4 (nephrocystin 4): Senior-Loken syndrome (ORPHA:3156, frequent)
- FAS (Fas cell surface death receptor): Autoimmune lymphoproliferative syndrome (ORPHA:3261, very rare)
- CHP1 (calcineurin like EF-hand protein 1): spastic ataxia 9, autosomal recessive (OMIM:618438, 1/1)
- DCAF17 (DDB1 and CUL4 associated factor 17): Woodhouse-Sakati syndrome (ORPHA:3464, very frequent); Woodhouse-Sakati syndrome (OMIM:241080, 1/4)
- ANAPC1 (anaphase promoting complex subunit 1): Rothmund-Thomson syndrome type 1 (OMIM:618625, 2/5); Rothmund-Thomson syndrome type 1 (ORPHA:221008, occasional)
- MCM3AP (minichromosome maintenance complex component 3 associated protein): peripheral neuropathy, autosomal recessive, with or without impaired intellectual development (OMIM:618124, 2/5)
- ERCC4 (ERCC excision repair 4, endonuclease catalytic subunit): XFE progeroid syndrome (OMIM:610965, 1/1)
- HSF2BP (heat shock transcription factor 2 binding protein): premature ovarian failure 19 (OMIM:619245, 3/3)
- AARS2 (alanyl-tRNA synthetase 2, mitochondrial): leukoencephalopathy, progressive, with ovarian failure (OMIM:615889, 5/6)
- DIAPH2 (diaphanous related formin 2): premature ovarian failure 2A (OMIM:300511, 1/1)
- POF1B (POF1B actin binding protein): premature ovarian failure 2B (OMIM:300604, 5/5)
- MRPS22 (mitochondrial ribosomal protein S22): 46,XX gonadal dysgenesis (ORPHA:243, obligate)
- FIGLA (folliculogenesis specific bHLH transcription factor): 46,XX gonadal dysgenesis (ORPHA:243, obligate); premature ovarian failure 6 (OMIM:612310)
- INVS (inversin): Senior-Loken syndrome (ORPHA:3156, frequent)
- GGPS1 (geranylgeranyl diphosphate synthase 1): muscular dystrophy, congenital hearing loss, and ovarian insufficiency syndrome (OMIM:619518, 3/3)
- RIN2 (Ras and Rab interactor 2): RIN2 syndrome (ORPHA:217335, occasional)
- IQCB1 (IQ motif containing B1): Senior-Loken syndrome (ORPHA:3156, frequent)
- FSHR (follicle stimulating hormone receptor): 46,XX gonadal dysgenesis (ORPHA:243, obligate)
- EIF2B2 (eukaryotic translation initiation factor 2B subunit beta): leukoencephalopathy with vanishing white matter 2 (OMIM:620312, 2/2)
- XRCC2 (X-ray repair cross complementing 2): premature ovarian failure 17 (OMIM:619146, 1/1)
- NUP107 (nucleoporin 107): 46,XX gonadal dysgenesis (ORPHA:243, obligate)
- POLG2 (DNA polymerase gamma 2, accessory subunit): mitochondrial dna depletion syndrome 16B (neuroophthalmic type) (OMIM:619425, 1/1)
- TWNK (twinkle mtDNA helicase): progressive external ophthalmoplegia with mitochondrial DNA deletions, autosomal dominant 3 (OMIM:609286, occasional)
- LARS2 (leucyl-tRNA synthetase 2, mitochondrial): Perrault syndrome 4 (OMIM:615300)
- MCM8 (minichromosome maintenance 8 homologous recombination repair factor): premature ovarian failure 10 (OMIM:612885)
- C14orf39 (chromosome 14 open reading frame 39): premature ovarian failure 18 (OMIM:619203, 1/1)
- PMM2 (phosphomannomutase 2): PMM2-congenital disorder of glycosylation (OMIM:212065)
- EIF2B1 (eukaryotic translation initiation factor 2B subunit alpha): leukoencephalopathy with vanishing white matter 1 (OMIM:603896)
- POLG (DNA polymerase gamma, catalytic subunit): progressive external ophthalmoplegia with mitochondrial DNA deletions, autosomal dominant 1 (OMIM:157640)
- FMR1 (fragile X messenger ribonucleoprotein 1): premature ovarian failure 1 (OMIM:311360); fragile X-associated tremor/ataxia syndrome (OMIM:300623)
- CASP10 (caspase 10): Autoimmune lymphoproliferative syndrome (ORPHA:3261, very rare)
- GALK1 (galactokinase 1): Galactokinase deficiency (ORPHA:79237, occasional)
- FOXL2 (forkhead box L2): blepharophimosis, ptosis, and epicanthus inversus syndrome (OMIM:110100); Blepharophimosis-ptosis-epicanthus inversus syndrome plus (ORPHA:572333, occasional); premature ovarian failure 3 (OMIM:608996)

Identifier: HP:0008209
Synonyms: Climacterium praecox; Early menopause; Hypergonadotropic amenorrhea; Menopause praecox; Premature menopause; Premature ovarian failure
Parent terms: is a Abnormal ovarian physiology
